Organism: Rattus norvegicus
Source: miEAA, miRTarBase mature

microRNAs (1):
rno-miR-30c-5p

microRNA set: Camk2d
